exercise-induced bronchoconstriction
Mus musculus, Alliance of Genome Resources disease annotations

An intrinsic asthma that is characterized by narrowing of the airways during or shortly after exercise.

Identifier: DOID:0080821
Synonyms: Exercise-Induced Asthma; exercise-induced asthmas; Exercise Induced Bronchospasm; exercise-induced bronchospasms
Parent terms: is a intrinsic asthma
Evidence codes: IEA electronic annotation

Associated genes (4):
- Tacr1 (tachykinin receptor 1): implicated via orthology, IEA based on TACR1 (Hsa)
- Ltc4s (leukotriene C4 synthase): implicated via orthology, IEA based on LTC4S (Hsa)
- Alox5 (arachidonate 5-lipoxygenase): implicated via orthology, IEA based on ALOX5 (Hsa)
- Ccl5 (C-C motif chemokine ligand 5): marker via orthology, IEA based on CCL5 (Hsa)
